# atrial heart septal defect 7

Organism: Danio rerio
Source: Alliance of Genome Resources disease annotations
Evidence codes: IEA electronic annotation

An atrial heart septal defect that has material basis in heterozygous mutation in the NKX2-5 gene on chromosome 5q35.

Associated genes (1):
- nkx2-5 (NK2 homeobox 5): implicated via orthology, IEA based on NKX2-5 (Hsa), Nkx2-5 (Mmu)

Identifier: DOID:0110112
Synonyms: ASD7; ASD with or without atrioventricular conduction defects; ATRIAL SEPTAL DEFECT 7; ATRIAL SEPTAL DEFECT 7 WITH OR WITHOUT ATRIOVENTRICULAR CONDUCTION DEFECTS; atrial septal defect 7, with or without AV conduction defects; atrial septal defect-atrioventricular conduction defects syndrome
Parent terms: is a autosomal dominant disease; is a atrioventricular block; is a atrial heart septal defect; is a Atrial Septal Defect with Atrioventricular Conduction Defects
